catecholamine metabolic process
Homo sapiens, Gene Ontology annotations

The chemical reactions and pathways involving any of a group of physiologically important biogenic amines that possess a catechol (3,4-dihydroxyphenyl) nucleus and are derivatives of 3,4-dihydroxyphenylethylamine.

Identifier: GO:0006584
Synonyms: catecholamine metabolism
Parent terms: is a biogenic amine metabolic process; is a catechol-containing compound metabolic process
Child terms with annotated genes: epinephrine metabolic process (5); norepinephrine metabolic process (10); dopamine metabolic process (23); catecholamine biosynthetic process (12); catecholamine catabolic process (8)
Aspect: biological process
Evidence codes: IBA biological aspect of ancestor; IEA electronic annotation; ISS sequence or structural similarity

Genes annotated directly (3):
- ATP7A (ATPase copper transporting alpha): involved in, ISS
- COMT (catechol-O-methyltransferase): involved in, IEA
- DDC (dopa decarboxylase): involved in, IBA

Further genes annotated to more specific terms (27):
LRTOMT, INSM1, KL, PAH, TH, DAO, EDNRA, GATA3, GCH1, PRKN, SULT1A1, NPR1, SNCAIP, DRD3, RNF180, ALDH2, DRD2, DBH, SULT1A3, PNMT, MAOA, SLC1A1, SULT1A4, MAOB, TGFB2,
SNCA, DRD1
